Regulator: CEBPA (CCAAT enhancer binding protein alpha)
Organism: Homo sapiens
Source: RegNetwork

Targets (1299):
ITGAL, DRC5, MIR425, BCL2, S100A3, POLR2D, CSF1R, MIR3666, CCNB1, AMTN, TCEAL1, SPINK7, NHS, STAR, EGR3, CAPZA2, CIDEC, HMGCS2, P2RY4, WDR83OS, MIR888, LINC00924, VAT1L, MAP3K10, OAZ1,
KRT76, DAGLB, UNC13D, BMPR1B, ELAVL4, IL19, CCDC125, NCOA6, GPBP1L1, SLC25A24, NFATC4, NLE1, REC8, MME, RASA2, DEFA3, GRIK5, KDM3B, NDUFA1, ATG9B, CEBPA-DT, TFAP2A, SLC7A2, FOXO4, SNORD15B,
RBFOX1, CBLIF, LHFPL3-AS1, AFP, GNAO1, TMEM127, PCDHGA4, RNASE2, CEBPD, CCNO, RBM12B-AS1, PI15, MIR3976, STC2, IKZF3, EDEM1, ELF4, ZNF219, DUSP13B, FUT7, MCU, SCN2A, LIN28B-AS1, GSK3A, KBTBD4,
MAD1L1, MIR3131, ZDHHC22, KICS2, LGALS12, MUC15, MIR4658, SOD1, HCAR3, GSK3B, BYSL, SNORA18, SSH2, SNORD6, STAT3, MITF, C4B_2, CERS6, TF, HOXA-AS3, TBC1D9, HOXB2, MYH2, TP73, ANKH,
LMO3, GNAS, MIR1538, SAT2, F3, ACSL5, OSBP, TRMT112, PIM2, HES6, NRG1, LOC100287944, PHLDB1, NRIP1, GGCX, HCN4, RICTOR, KCTD21, GABRA1, YWHAQ, LTAP1, HELT, RBM4B, SPP1, GPR83,
EPX, SLC9A1, HNF1A, IL17C, CTNNB1, ANKRD17, ADM, IMPDH1, PABPC1L2A, H2AC18, TIMM8A, PAX7, DPP3, MTHFD1L, PPFIA3, SOCS3, PPP3CB, RNF220, NHLRC1, PPP1R15A, TNR, HOXA11, IL10, GAPDH, ADGRF2P,
LOC284950, CXCL9, MIR1915, AMIGO1, CARF, ACSS2, KIRREL2, SMIM10L2A, DLX6-AS1, FLII, MIR424, ZMYND15, SGMS2, LOC100507346, LINC00114, TGFB1, GCN1, PCDHGA10, LINC01532, JUP, TPI1, NFKBIL1, POU6F1, MIR4697, PCDHGB6,
BDNF, PAQR9, ITGA5, CAMKV, OSGIN1, UBR3, PRDX2, FBLL1, CREB5, SYS1, BBX, GNAT2, VAV3, RYBP, RPIA, HMGN3, ACVR1, FAM78A, MIR222, MIR18B, HAND2-AS1, SLC4A2, IPO13, GATA2, RIMKLB,
LRRC66, ZFAND6, HINT1, FNIP2, TINAGL1, NTN3, TLE3, F8, LOC283335, JUN-DT, FAS, MIR1258, CNTFR-AS1, PCDH19, PTPRR, MIR1287, HSPB9, UBE2E2, LAMC3, H2AC19, AGXT, ARHGEF6, DBP, ATF3, RIIAD1,
KCNH8, OLIG3, LMOD2, FBXL20, KPLCE, CIART, P2RY10, FBXO3, DALRD3, MIR3162, SYCE1L, WNT6, PDAP1, SMAD7, G3BP2, TNFRSF19, CTDSP1, TGM3, SAA1, LRRC3B, VPS53, NOVA2, RPS27, HTR1A, KRT15,
ATXN7L3, ASXL3, PPP2R2A, NFYC, MYL1, TSC22D1-AS1, EXD1, NTN1, OSR1, LTF, PCDH10, DCN, GPR50, ETV2, ABCC1, CADM2, SOX12, MAF1, ZNF22, FHL1, DNAI4, XRCC1, IQGAP2, BAG6, SMARCAD1,
NCAM2, WDR24, LOC100130880, TNS2, AP2S1, TBXAS1, TMEM256, ZNF623, TYR, HAMP, TMTC2, PPP1R9A, CUEDC2, SNORA31, HTR3A, MAT2A, ABCB1, WDR6, ENY2, HPX, PYGM, HMGB1, EPHX3, RBM47, CDK4,
C2, CHRNA7, PITX1, HOXB9, CDIPT, CYB561A3, CHAF1B, PGP, LOC100129617, SNORA81, RAB3IP, PARVA, SNORA80E, BRINP1, COL13A1, MCF2, MIR5704, APBA3, CDKN3, CTXN3, DEFA1, APBA1, E2F2, DQX1, GALNT16,
SLC45A3, GUCY2C, MET, MIR3919, ZCCHC24, LINC02120, ASXL1, FN1, MSANTD2, CHPF, RFC1, MIR3618, CRIM1-DT, EDN1, IGF1, PLXNC1, KRTAP1-5, OSBPL3, EPC1, PITPNC1, FHIP2A, LRSAM1, ZNF212, MIDEAS, ICAM1,
MIR4647, ME1, CMTM5, DLG2, NDUFAF7, MSR1, HECTD4, MANF, SACK1E, RBMS2, HMGCS1, CCL13, ROBO1, CBLN3, RGS3, PISD, FZD7, PRKAG3, CADM3, TRD, DLG1-AS1, ZFHX4, EP300, MAPK14, PIRT,
CCNE1, LOC100287010, CEBPA, TXNIP, GANAB, HUS1, GFOD2, MBNL1-AS1, TNMD, SNORA63, FOXP3, SNORD10, CLVS1, IL12B, S100A9, ELN, TMEM33, MIR4758, WWP2, DRC3, LEP, ARRDC5, LINC01126, RNF44, LINC01101,
OR7E156P, SLC39A10, DIPK2B, NR2F1-AS1, RING1, PRL, CELF4, SMARCA2, MIR4678, NOSIP, THAP12, SOX8, CNOT12, TMBIM6, RD3L, PIAS1, MIR4687, SPATC1, MID1IP1, PPTC7, SREBF1, ATP2B4, DYNC1H1, GRHL2, GNL1,
LOC283214, KLHDC10, POLR3K, LMO4, FOXP2, ZBTB5, ADRA1A, SMIM29, IVNS1ABP, NPTX2, OR52K1, TSEN54, HOXC8, RUNX1T1, AGT, MIR503HG, H3C15, MRTFA, LINC-PINT, PCK1, TOP2A, SELENOT, DCAF7, ADIPOQ, GJA10,
KCNN3, VTN, LINC00486, LINC02878, KCNH4, RASSF9, HEPACAM, VASN, ULK3, UBR4, HNRNPA1, TP53, TMEM115, HOTTIP, PDGFA-DT, LRFN5, NSMF, RNF212, NIP7, OR8B4, TICAM2, ARID5B, MIR1915HG, ACADVL, UBE2L3,
OBI1, H3C14, PACRG, IL25, SSR4, TPH1, CREBBP, MIR219A1, RGS8, SNORD77, HP, SLC10A1, ZBTB22, HSPE1, MIR5696, INHBA-AS1, NOG, SCX, LSP1, TNRC6B, UNC13C, ZBTB7C, CIAO2A, RELCH, ZBTB9,
RASAL2, HOXD3, NETO1, NGFR, ITGA2, PIP4K2B, RPS6KA2, MIR4315-2, GEM, CD68, ATP5MC1, TRIM66, SFTPB, AGAP3, SCN10A, TSC22D3, TMEM132C, ORAI2, LINC00261, NAXD, SNRNP48, FOSL1, MRPL47, PALMD, MACF1,
UCKL1, THAP3, B4GAT1, LIM2, WRN, LTB, RUSC1, SNORA32, BTG4, SMIM10L2B, SLC4A3, OR6A2, JPH2, RIMS2, TMEM74, COMT, GPR17, FREM1, MECOM, PRRT2, GJB1, KIF5A, ZBED3, ATF2, WWTR1,
MLLT11, RUNX1, NLGN3, PTPN14, TNRC18, MIR196A2, FAM50A, LINC01913, SERPINB3, RASGRP4, FCRL6, IGF2, CTSK, MIR939, ITSN1, KRT34, MIR3064, EPN3, KLF3-AS1, FTSJ3, LETR1, MORC2, FGA, MRRF, MPP2,
NBR1, PIK3C2A, SLC6A2, TMEM256-PLSCR3, GPR162, ECT2L, CYC1, CYP21A2, SLC25A12, AEBP1, C12orf57, SFTPD, PTEN, RANBP1, ORC4, COMMD9, ZNF446, CDH11, FZD5, SNORA55, MIR1234, ADGRF5, IKZF4, MIR615, PTPN3,
RHBDL3, DLG5, SPIDR, HNF4A, MYBL1, DLX1, ACTR3, IL6, IL1A, PDE6A, SNORA29, TRAPPC2, HCAR2, FANCB, WASF2, FAM168A, PRG2, FOXE3, PPP3CA-DT, MSX2, ZC3H12A, SNORD5, MMP11, RTL3, ZBTB20-AS1,
SLC7A11, MIR137, APOB, JAKMIP2, CCR2, C4A, NKX2-1, KCNN2, LOC100132215, POMGNT1, B9D2, MBD1, SLC24A4, ZCCHC2, RPA3, MIR4500HG, ERI3, CMSS1, TXNDC5, CAVIN4, FRMD6-AS2, MTOR-AS1, EHHADH, CDK14, ID3,
FHOD1, LIG1, SNORD47, ANKS1B, SNORD2, CD44, CD19, MPG, EIF4G1, LDLR, SCN1A, CUL7, NUPR1, NAT14, CEP170P1, TMEM59L, FLT1, LRRTM3, RUSC1-AS1, PCDH17, CCL5, ADRB2, NR1H3, MIR1225, ATP2B2,
TK2, SNORD79, VARS2, MIR1306, MIR3940, RPS2, COMMD3, NR5A1, ITGB2, E2F1, GRM8, TWF2, LYPD6B, TOB1-AS1, CDKN1A, CSRP1, ZP3, LEMD2, GNAL, ZFX, DDIT3, FOXG1, HOXB-AS3, FADS2, TAS2R60,
CCS, PJVK, IKZF5, GSG1L, LOC155060, MIR503, LPP, CBX5, PRCD, PTRH2, UBTF, IDH3G, PTPN12, RAB30-DT, RTN4RL2, COTL1, CHMP1B, PDE1B, CRY2, ACTRT2, SAMD8, MIR890, CELSR2, GADD45A, MIR4291,
MAPKAP1, RSPH9, ACACA, ZEB2, PIM3, TRAK1, LOC401463, SCD, DSC1, C16orf86, CALHM6, MIR221, RAD23B, MIR4796, SLC44A3, CRYZL2P, SNORD78, FOXL2NB, CDX1, CWF19L2, STIM1, RIMOC1, DDX19B, RNF214, MAF,
DOC2B, MST1R, CEL, RORC, HOXA10, ZNF277, USP45, MIR4279, ZNF362, ECM1, HSD17B11, GAS2, ZNF668, PLIN1, ID2, NREP, MRPS27, CETP, SNORA8, LAMC1, FOXP1, UBE2M, PDE4D, RND2, ID1,
ITGAX, MDK, SLC6A14, OR9G4, NFE2, LMF1, IL3, LBX1-AS1, HS3ST4, CORO6, KCNJ1, SPTBN1, SPATA46, MFAP5, TSC2, NIPAL4, KRTAP3-1, RASL12, NPR3, TUBB2A, NOS2, VLDLR, PLXND1, PPP1R14A, SAMD4B,
FERMT2, CCL2, BTF3L4, CYB5D1, GPM6A, COMMD3-BMI1, ELANE, RBPMS, ELK1, PTPRB, CIC, CAVIN2, HBE1, IRS1, CCND1, SLC4A4, PROSER1, RABGAP1L, PER1, ARHGEF9, CRHR1, TIMP2, PPP1R9B, MIR191, ARHGAP36,
FCAR, LRATD2, APEH, PLCB1, CDK2, CCNG2, PDE4B, OR10S1, TPT1, DLG3, RHOB, NFYA, EIF4E3, ENPP3, IGFBP1, UHRF1, DHH, SNORA67, CSN2, C6orf136, BRINP2, PYGO2, KERA, FASTK, CREBL2,
GLYR1, RB1, MATN4, BARHL2, CYP3A7, CXCL8, WHR1, SPA17, CSF1, LHX6, TFAP2A-AS1, RPL7L1, GAS5, PCNX3, MIR892A, LTBR, MRM1, TXNL4B, FBXO22, CACNG2, FOXP4, ACE, HECTD3, RHBDD3, MIR374A,
RBM4, MAML3, PABPC1L2B, CACNB4, VWA7, C4B, PTPN21, HK3, EPGN, SCN4B, SLC25A34, DNASE1L2, LOC643542, NFE2L1, SNORA70, EYA1, CSF2RA, SOX5, CPS1, UBL4B, FKBP2, KCNC3, SERPINB7, SOCS2-AS1, NR4A2,
WDR81, SNORA4, DOCK2, F9, DRGX, FADS6, PRR7, POFUT4, NFIA, MIR1914, HMX3, HOXC12, SETD5, LINC02874, PAPPA2, SNORA1, SNORD76, LINC00593, LRIT1, KMT2D, ECE1, UBP1, OR10J3, ZNF385C, POLR3GL,
RXFP4, RAB6A, SLC1A2, RBL1, ABCA12, LOC100506023, MYO1D, RPL19P12, RPS26, LEMD3, BEND3, FLT3, CYP3A4, LBP, MIR30E, TRIB1, KAT7, TERC, ALKBH6, NIFK-AS1, LIMS2, SNHG28, SELENOH, DHX58, STAG2,
PINLYP, ZNF385B, MYF5, ARPP21, PDGFA, PKNOX2, MYORG, CPA6, NBR2, ARHGAP35, LOC646903, IL4, EIF4G2, C6, MTX1, ZBTB44, ATF7, MAP3K11, EXT1, LYSET, SLC25A11, ME3, SEC16A, DPYS, OR52K2,
MINPP1, GYS1, GBA2, GATA3-AS1, LINC01550, TRAPPC14, TTC3, CXorf49, LIX1L, PHF24, HSPA4, FZD10, IFRD2, TK1, HOXC5, TENT5A, SATB2-AS1, KCNE5, SNORD94, PSG1, LPA, PAX6, TMEM200C, TBC1D24, SIN3A,
ALOX5AP, FEZF1, GABARAP, LIPC, SYT16, MIR212, IRAG1, DIPK2A, TMEM145, PCNA, BRICD5, RAPGEF5, GPC3, POLK, STC1, FGL2, GATA4, PHF13, PLPP5, E2F3, CD163, OR6N1, SNORD75, SRRD, WNT5A,
GDNF, KIF2A, PLCB3, CBX4, ITPKB, CISD3, SERBP1, HAS2-AS1, PIK3R3, SLC51B, TCF7L2, APOA1, ESRRG, SREBF2, PICART1, SUMO3, ATRAID, H3P6, MRPL43, G0S2, EFNB1, HSD17B8, PER3, ABCA2, ANGPTL8,
KCNMA1, SORBS2, KIF9-AS1, ZIC5, MYOC, CPLANE2, KIAA0319L, CDH13, SEPHS1, TFAP4, GRIA4, MIR106A, TFE3, TOMM6, LURAP1L, TAC1, SRA1, MIR892B, CD2BP2, ALB, SYNRG, ACAA2, MIR4642, MIR4657, LCOR,
MIR4315-1, OR2B11, ELMOD1, XDH, MYC, SLITRK2, MPIG6B, MIR1304, ADAR, FCRL1, PAK5, SNORD44, CD72, USP19, DHRS1, GPX4, TBC1D16, CFTR, RALGDS, LPXN, HOXB8, KLHL40, LINC01160, RCN2, SNORA23,
E2F4, SERPINE2, RTP1, SNORD97, SMDT1, TLR9, MIR1224, MIR548H4, SNU13, NR3C1, SCHIP1, INSR, CASS4, NFYB, PTGS2, KIRREL3-AS2, SPI1, COL11A2, UQCRB, SYT7, MMP12, SYS1-DBNDD2, ATAD2, CECR2, CFB,
PLEKHG2, MIR766, HAUS2, HOXA5, FSAF1, HIVEP2, MIR1281, GPR37, ABCB6, PPARG, PSAT1, NR2F2, SNORA48, RPTOR, INPP5B, ZNF830, MCOLN1, NIBAN2, STOML2, COL6A5, IVL, C8orf76, RPL12, CRMP1, SNORD80,
BCDIN3D-AS1, GHITM, USP27X, SNORD81, PCSK1, AAMP, OGT, GLIS3, HSPE1-MOB4, HELZ2, CTDNEP1, C1QL3, C20orf173, CRNKL1, ELFN2, KRT35, FASN, LOC100507373, MPO, ARF4, CXCR2, CDNF, SEBOX, FOXB1, MIR203A,
EPO, KCNA1, PREB, COXFA4, POU5F2, SEC14L2, HMGN2, ARSI, ASAH2, SLC39A14, DUSP10, ECE2, CHCHD7, MIR2682, HOMER3, ELOA-AS1, LIX1, SOCS5, SDK1, PCK2, STK40, RPP38, CYB561D2, TSKS, PPP1R3A,
PPP1R14C, NMNAT2, MIR3158-2, TSPAN32, AQP4-AS1, MRC2, TMEM237, WRNIP1, ILK, ACSM4, REEP3, HOXB7, SERPINC1, SPPL3, ADRA1D, MAGEE2, COX15, DLG4, LRRC41, HSPA5, CSF3R, BCL11B, CEBPB, LASP1, TAAR3P,
SLC31A1, H3-3A, CD14, SNORA25, IGF2-AS, LINC01565, TRIM32, TFDP2, DNAJB8-AS1, LOC389247, MIR5047, IDH1-AS1, GNRHR, MIR4441, SPEG, DVL1, HNRNPA1P10, CXorf49B, PRRC2C, DMD, GMPPB, CEP44, SP1, AREL1, IGSF9B,
MTA2, OR8I2, HOXA10-HOXA9, IL5, SOX10, BRMS1, FGF11, ARHGAP5-AS1, FES, KCTD1, MIR1248, C19orf18, CPEB2, IHH, TAL1, PSORS1C1, MAPT-AS1, MIR4688, CREB1, MAP4K4, TRIB3, GET3, DNAAF19, KCTD9, RIPPLY1,
LOC100288123, ARID5A, PCSK2, GALR1, ABCA13, SNORD74, WDR20, ORC5, STUB1, MIR4263, NR4A3, FGFBP1, BHLHE40, RPE, PPIL6, TCF4, CES2, PDGFRA, FRAS1, MIR33B, CCDC39, MUS81, KCNQ5, WNT10B
